Organism: Xenopus laevis
Source: Alliance of Genome Resources disease annotations
Evidence codes: IEA electronic annotation

Associated genes (2):
- sox11.L (SRY-box 11 L homeolog): implicated via orthology, IEA based on SOX11 (Hsa)
- sox11.S (SRY-box 11 S homeolog): implicated via orthology, IEA based on SOX11 (Hsa)

Disease: Coffin-Siris syndrome 9
An Coffin-Siris syndrome characterized by mild intellectual disability, dysmorphic facial features, hypertrichosis, microcephaly, growth deficiency, and hypoplastic fifth toenails that has material basis in an autosomal dominant mutation of the SOX11 gene on chromosome 2p25.2.
Identifier: DOID:0070057
Synonyms: autosomal dominant mental retardation 27; autosomal dominant non-syndromic intellectual disability 27; CSS9; IDDMOH; intellectual developmental disorder with microcephaly and with or without ocular malformations or hypogonadotropic hypogonadism; INTELLECTUAL DISABILITY, AUTOSOMAL DOMINANT 27
Parent terms: is a autosomal dominant intellectual developmental disorder; is a Coffin-Siris syndrome
